BLMH
Homo sapiens, Harmonizome dataset Pathway Commons Protein-Protein Interactions

bleomycin hydrolase. Bleomycin hydrolase (BMH) is a cytoplasmic cysteine peptidase that is highly conserved through evolution; however, the only known activity of the enzyme is metabolic inactivation of the glycopeptide bleomycin (BLM), an essential component of combination chemotherapy regimens for cancer. The protein contains the signature active site residues of the cysteine protease papain superfamily. [provided by RefSeq, Jul 2008] (NCBI Entrez Gene Database, 642)

Link: http://www.ncbi.nlm.nih.gov/gene/642
Set type: interacting protein
Association: protein-protein associations from low-throughput or high-throughput protein-protein interaction data
Measurement: association by data aggregation

Genes (59):
- AP1M2 (adaptor related protein complex 1 subunit mu 2)
- APP (amyloid beta precursor protein)
- ARG1 (arginase 1)
- ATG7 (autophagy related 7)
- AZGP1 (alpha-2-glycoprotein 1, zinc-binding)
- CASP14 (caspase 14)
- CAT (catalase)
- COPS5 (COP9 signalosome subunit 5)
- CPNE7 (copine 7)
- CSTA (cystatin A)
- CUL4B (cullin 4B)
- CYP2C8 (cytochrome P450 family 2 subfamily C member 8)
- DSG1 (desmoglein 1)
- ECSIT (ECSIT signaling integrator)
- FLNC (filamin C)
- GABARAPL2 (GABA type A receptor associated protein like 2)
- GORASP2 (golgi reassembly stacking protein 2)
- GTF2A1 (general transcription factor IIA subunit 1)
- HCFC1 (host cell factor C1)
- HNRNPA2B1 (heterogeneous nuclear ribonucleoprotein A2/B1)
- HSP90B1 (heat shock protein 90 beta family member 1)
- KBTBD7 (kelch repeat and BTB domain containing 7)
- KEAP1 (kelch like ECH associated protein 1)
- KPLCE (KPRP N-terminal and LCE C-terminal like protein)
- KRT77 (keratin 77)
- LZTFL1 (leucine zipper transcription factor like 1)
- MAST1 (microtubule associated serine/threonine kinase 1)
- NEDD4 (NEDD4 E3 ubiquitin protein ligase)
- NEK9 (NIMA related kinase 9)
- NIPSNAP1 (nipsnap homolog 1)
- NIPSNAP2 (nipsnap homolog 2)
- PDPK1 (3-phosphoinositide dependent protein kinase 1)
- PES1 (pescadillo ribosomal biogenesis factor 1)
- PPP2R1B (protein phosphatase 2 scaffold subunit Abeta)
- PRKCI (protein kinase C iota)
- PSMA6 (proteasome 20S subunit alpha 6)
- RAD50 (RAD50 double strand break repair protein)
- RETREG2 (reticulophagy regulator family member 2)
- RNF32 (ring finger protein 32)
- RPL11 (ribosomal protein L11)
- RPL26 (ribosomal protein L26)
- RPL29 (ribosomal protein L29)
- SH3GLB2 (SH3 domain containing GRB2 like, endophilin B2)
- SPRR2A (small proline rich protein 2A)
- SPRR2B (small proline rich protein 2B)
- SPRR2E (small proline rich protein 2E)
- SQSTM1 (sequestosome 1)
- STBD1 (starch binding domain 1)
- SUMO2 (small ubiquitin like modifier 2)
- TGM3 (transglutaminase 3)
- TRIO (trio Rho guanine nucleotide exchange factor)
- UBA5 (ubiquitin like modifier activating enzyme 5)
- UBC (ubiquitin C)
- UBE2I (ubiquitin conjugating enzyme E2 I)
- USP53 (ubiquitin specific peptidase 53)
- WBP2 (WW domain binding protein 2)
- WDR62 (WD repeat domain 62)
- YAE1 (YAE1 maturation factor of ABCE1)
- ZBTB1 (zinc finger and BTB domain containing 1)
